PFOCR Pathways 2023
Organism: Homo sapiens
Source: Enrichr
Each entry lists genes read from a pathway figure of a published paper.

## PMC5935908 F8
Genes: NRP1, GSK3B, CDH1, ITGB3, TNC, ABCG2

## PMC5938036 F2
Genes: CYP27A1, CYP27B1, VDR, CYP24A1, CYP11A1, RORA

## PMC6815315 F1
Genes: APC, IRS1, RHEB, IGF1, MTOR

## PMC6894428 F3
Genes: MLH1, APC, CLMP, CDX2, BRAF, KRAS

## PMC6410669 F2
Genes: FAS, CDK2, BAX, PTEN, MTOR

## PMC5940273 F3
Genes: SOCS3, MYD88, SUZ12, EED, TRAF6, EZH2

## PMC5940413 F5
Genes: MAP3K1, IRS1, PIK3CA, GRB2, MTOR

## PMC5940532 F2
Genes: PPM1B, IFNG, PGAM5, MLKL, TLR3

## PMC5941588 F9
Genes: CARS1, AVEN, TMCC1, CCNJ, MITF, KIN

## PMC5941822 F1
Genes: GSK3B, IRS1, RHEB, IRS2, MYC, ASL, PTEN, IRS4

## PMC5942188 F1
Genes: NRAS, RIT1, NF1, BRAF, CS, SOS1

## PMC5943174 F1
Genes: STAT3, IRF8, CCL3, CXCL2, NOS2

## PMC5943343 F7
Genes: BAD, BCL2, IGF1, GNE, IGF1R

## PMC5943638 F1
Genes: INSR, IRS1, IRS2, IGF1, SIRT1, MTOR, IGF1R

## PMC5944465 F3
Genes: MYD88, APAF1, TRAF6, NLRP3, NEB

## PMC7812258 F1
Genes: TLR2, TLR9, TLR8, TLR7, TLR4, ATG5

## PMC5945923 F1
Genes: PER2, TF, SRC, MMP2, TRF, CLOCK

## PMC5946030 F2
Genes: MYD88, TBK1, IRF3, TLR9, TNF, CGAS

## PMC5946470 F4
Genes: SRC, LDHA, MMP14, HGF, RAC1, MET, MMP9, HIF1A

## PMC7002859 F1
Genes: CYP17A1, HSD3B6, HSD3B3, HSD3B1, CYP11A1, HSD3B2, STAR, HSD17B3

## PMC2695202 F2
Genes: CCR2, CCL12, CXCR2, HDAC2, SLPI, CCL2, CXCL1

## PMC5949249 F1
Genes: GLS2, SLC38A1, GPX4, TFRC, NCOA4, SLC1A5, GC, ADA

## PMC3403823 F1
Genes: TLR2, MYD88, TRAF6, IRF3, TLR9, CXCL1, TLR4, TLR3

## PMC5949531 F2
Genes: ROCK1, ROCK2, TRAF6, CRK, NGF

## PMC4697050 F3
Genes: IRS1, IRS2, BAD, GAB1, GRB2

## PMC5952217 F2
Genes: APCS, IL6, IFNG, AHR, KMO

## PMC4962366 F8
Genes: MC3R, A, MC2R, TGFB2, ASIP, AGRP, KNG2, KNG1

## PMC5953777 F2
Genes: SON, MYC, TP53, CP, NFKB2

## PMC5953777 F3
Genes: IK, ROCK1, CAD, BAD, BAX, CP, BID

## PMC5953846 F8
Genes: NPS, ABCB1, ABCB1A, BAX, FADD, ABCC1, ABCG2

## PMC5215656 F6
Genes: EGR1, PAK1, CAD, CDK5, FOSB, CDK5R1, NGF

## PMC1894940 F5
Genes: SOCS3, IL6, ALOX8, ALOX12B, PGD, ALOXE3, ALOX15B, SOD2

## PMC5954269 F1
Genes: DBP, CYP27A1, PTH, CYP27B1, CYP24A1, CYP2R1

## PMC5954621 F2
Genes: HSD3B7, CYP27A1, HSD3B6, HSD3B3, HSD3B1, HSD3B2, CYP46A1, CYP39A1

## PMC5954621 F5
Genes: CYP27A1, CYP7B1, CYP7A1, CYP8B1, FGFR4

## PMC5955127 F3
Genes: PYGO2, LEF1, APC, AXIN2, TCF4, FOXM1

## PMC5955808 F1
Genes: CD4, APC, TP53, CTLA4, BRAF, KRAS

## PMC5958133 F6
Genes: SCD, FAS, GAPDH-PS15, DLAT, AGPAT2, GAPDH

## PMC5959917 F6
Genes: EGF, SOX2, HMGA2, MTOR, EGFR

## PMC5960217 F1
Genes: RYK, APC, WNT3A, WNT5A, WNT1, WNT2

